# rrna methylation

Organism: Homo sapiens
Source: Harmonizome dataset GO Biological Process Annotations 2015
Set type: biological process

The posttranscriptional addition of methyl groups to specific residues in an rRNA molecule. (Gene Ontology, GO_0031167)

Genes (12):
- DIMT1 (DIM1 rRNA methyltransferase and ribosome maturation factor)
- EMG1 (EMG1 N1-specific pseudouridine methyltransferase)
- FBL (fibrillarin rRNA 2'-O-methyltransferase)
- FTSJ3 (FtsJ RNA 2'-O-methyltransferase 3)
- METTL15 (methyltransferase 15, mitochondrial 12S rRNA N4-cytidine)
- METTL16 (methyltransferase 16, RNA N6-adenosine)
- METTL25B (methyltransferase like 25B)
- MRM2 (mitochondrial rRNA methyltransferase 2)
- NSUN4 (NOP2/Sun RNA methyltransferase 4)
- SAMTOR (S-adenosylmethionine sensor upstream of mTORC1)
- TFB1M (transcription factor B1, mitochondrial)
- TFB2M (transcription factor B2, mitochondrial)

Link: http://amigo.geneontology.org/amigo/term/GO:0031167
